# acetyl-CoA hydrolase activity

Organism: Homo sapiens
Source: Gene Ontology annotations
Aspect: molecular function
Evidence codes: EXP inferred from experiment; IBA biological aspect of ancestor; IEA electronic annotation; ISS sequence or structural similarity; TAS traceable author statement

Catalysis of the reaction: acetyl-CoA + H2O = acetate + CoA + H+.

Genes annotated directly (4):
- ACAA2 (acetyl-CoA acyltransferase 2): enables, EXP PMID:25478839; IEA
- ACOT8 (acyl-CoA thioesterase 8): enables, EXP PMID:10944470; EXP PMID:9299485; TAS; IEA
- ACOT9 (acyl-CoA thioesterase 9): enables, ISS
- ACOT12 (acyl-CoA thioesterase 12): enables, EXP PMID:16951743; IEA; ISS; IBA

Identifier: GO:0003986
Parent terms: is a acyl-CoA hydrolase activity
